# PMC4162962-12864 2014 6433 MOESM5 ESM.xls-Up-Regulated-Unnamed 1

Organism: Homo sapiens
Source: Enrichr library Rummagene signatures
Set type: gene sets mined from supplementary tables of open-access papers
Resource: https://rummagene.com/

Labelled up (400):
SDC1, ANXA3, POMGNT1, CORO1C, PRRC2B, CD9, LPCAT4, BIN1, PPIF, CA4, FBLIM1, SCP2, PRKAB1, R3HDM2, NID1, MPV17L2, TRIM8, MTHFR, KRT8, CDC20, TAF10, RALB, CLIC1, PACC1, ATP1A1,
TRANK1, MSI1, UBN1, BICRAL, S100A16, SLC35G1, TMEM144, MICALL2, NANOGP1, DCAF4L2, GDPD2, RAB6D, RNF214, HNRNPA1L2, SLC6A20, MPC1, TCAF2C, ASRGL1, ESD, AGRN, HSP90AB1, GPR61, FKBP1A, ATP6V1G3, NCOA3,
PDE4D, NANOG, ANXA2, FASN, VEGFB, EDEM2, DNMT3A, CHRNE, NASP, HTATIP2, GRHL1, GOLPH3L, ARVCF, PRDX6, GM2A, MCOLN2, HNF4A, MYL12A, HNRNPA1, FCHSD2, DSTN, PBXIP1, MYL6, TIMP1, PILRB,
SETD3, PLAC8, SYCP3, TFPI, RCN2, VDAC2, MOSPD2, PPP1R12C, COMMD7, CLDN3, LMAN2, GIPC2, MYO5B, AUP1, ANP32CP, DSP, PTTG1IP, SEC24C, GINS2, TCAF2, DCLK2, MTMR12, IGF2BP3, ITM2B, PSMB7,
CMBL, NUCKS1, MTMR11, DSG2, GATA3, ABCG5, HSPA5, VGLL1, SLC16A13, GNAS, MYLIP, ALDH1L2, GNPDA1, SLC37A1, TM9SF2, HEBP2, WASL, LDHA, PAK1, ADAM19, NANOGP8, FERMT2, ATP6AP1, SLC13A4, HSD3B2,
FOXN3, TMEM63A, MNMIP1, PCYT2, LAMP1, PFN1, PLTP, LRBA, CSRP2, NELFCD, GCA, DBN1, OGG1, PLEKHB2, CCL26, TGFBR3, MTX1, ENO1, PRPH, NSD2, PRSS23, PTPRJ, EPPK1, JAK1, SYNJ2BP,
SHROOM2, PDIA3, BSG, SLC12A9, TET3, HNRNPA1L3, FXYD4, TMEM175, PARK7, SCARB2, STMN1, PALLD, PLIN3, ANXA8L1, HSD17B11, PHKG1, TDRD1, CNN2, ZNF670, DPEP1, BRSK1, PLEKHH1, NLRP12, CALML5, NPC2,
CLN8, HPCA, PCMTD1, SLC40A1, BFAR, SLC36A1, BSPRY, MYL12B, SEMA4D, DENND2D, ASAP1, DUSP6, ACTB, ARL2BP, FKBP9, ANXA8, SUSD2, GMPS, TMEM54, SND1, CREG2, EIF4A1, KRT19, GALC, SH3BGRL2,
KRT18, LIMA1, DCAF4, DLG1, RNF213, EZR, MBP, JUP, EPHX2, CTSD, SACK1H, EPB41L5, HOMEZ, SALL4, LYN, HMGCS1, PGRMC2, SPINT2, SPINT1, SERAC1, TMEM125, PSAT1, PRSS8, PLCB3, GANAB,
DCAF4L1, ANXA6, ARHGAP17, BCKDHB, USP4, NUP214, CHRNA2, TPD52, ADRM1, TAGLN2, TLN2, PLLP, GDPD5, ACLY, TLE3, MTHFD2, TTN, TRPV5, COTL1, FKBP1C, UNC50, PTGR1, FADS3, PARG, HIF3A,
UTP23, ASH2L, SLC4A5, EVL, TFAP2A, PTPRF, CTSH, CAMK2D, LRP2, LGALS4, BEST1, PDLIM4, CAMKK2, PPP2R5A, TIMM21, FBN1, SLC41A2, B3GNT3, SELENOP, AP2B1, LARGE1, ANP32A, PRDX1, GRTP1, DAPK1,
PDLIM1, SFN, SMARCC2, USP24, HAUS5, MYO1B, SH3BP5, MFSD6, HSD3B1, PKM, DBNL, MGAT4A, UPP1, ABHD12, CALR, MGLL, NUDT1, HSP90AB3P, SLC7A5, MED13L, APOA1, KLHL5, CYP2S1, PDPN, SZT2,
TJP3, LGALS3, RAB6C, MFAP5, LARGE2, RAB11FIP3, ACIN1, TMEM86A, MFN2, KRR1, RAB15, PRKCG, CDC45, GSR, FN1, CRYBG2, ANXA2P2, TASOR2, VPS41, CYB5R3, MOB3B, GATA2, GPX1, PDXK, DHTKD1,
ATP6V0A4, RAB6A, PLS1, DLGAP5, PTGS2, SLC7A4, UGCG, MYOF, SLC1A1, FHL2, PRR7, NHERF1, SLC16A7, SDC4, FURIN, DHDH, ADCK5, GLMN, DSC2, SLC11A2, CARNS1, BRD4, ZFAND2B, LAP3, HTRA2,
GPR65, SEC14L1, LGALS1, KIT, ATP5IF1, NAGA, AGTRAP, COMT, MYADM, ERBB3, STAU1, LMBRD1, HKDC1, SMS, HMGN1, COBLL1, MYO6, PYROXD1, ZNF532, ANXA11, SLC9A3, RIMKLB, PCCB, LMO1, PPDPF,
GNAT2, MEIS2, IFI30, CAPG, DUT, MGST2, WIPF1, CD63, ZNF124, KAT8, SLC44A2, SLCO2B1, ZNF136, RAB25, ACSL6, MTHFD1, TIAM1, MSN, P2RX4, FBLN2, ANGPT2, SREBF2, NAALAD2, GSTP1, S100A14

Study: PMC4162962
